# LSS

Organism: Homo sapiens
Source: miEAA, NPInter precursor

microRNAs (5):
- hsa-mir-210
- hsa-mir-107
- hsa-mir-448
- hsa-mir-24-1
- hsa-mir-6766
